Organism: Homo sapiens
Source: Harmonizome dataset Pathway Commons Protein-Protein Interactions
Set type: interacting protein
Association: protein-protein associations from low-throughput or high-throughput protein-protein interaction data
Measurement: association by data aggregation

Genes (58):
ISG15, ABCA1, CC2D1B, CSDE1, FAF1, HCLS1, SFPQ, CCT8, VCP, HSPH1, GART, USP15, PARVA, CUL1, HSPA1B, GRB2, LYN, RO60, ACTG1, TUBB, PPM1G, TARS1, CBS, PLOD2, RANBP3,
PTPN12, HSPA5, HSPA9, BUB1B, HSPA8, PCBP1, FARSB, TTN, CDK2, HIRIP3, NUSAP1, MROH2B, GAPDH, HSPD1, TUBA4A, UBC, PUF60, NUDC, PPP2R5C, ZYX, ARIH2, ILK, CARM1, PAPOLA, VASN,
SF3A3, NUCB2, DNPEP, CCT5, PACSIN2, TUBA1C, ERP44, SET

Gene set: UGP2
UDP-glucose pyrophosphorylase 2. The enzyme encoded by this gene is an important intermediary in mammalian carbohydrate interconversions. It transfers a glucose moiety from glucose-1-phosphate to MgUTP and forms UDP-glucose and MgPPi. In liver and muscle tissue, UDP-glucose is a direct precursor of glycogen; in lactating mammary gland it is converted to UDP-galactose which is then converted to lactose. The eukaryotic enzyme has no significant sequence similarity to the prokaryotic enzyme. Two transcript variants encoding different isoforms have been found for this gene. [provided by RefSeq, Jul 2008] (NCBI Entrez Gene Database, 7360)
Link: http://www.ncbi.nlm.nih.gov/gene/7360
